# Hereditary neuroendocrine tumor of small intestine ORPHA:456333

Organism: Homo sapiens
Source: Enrichr library Orphanet Augmented 2021
Set type: genes associated with a disease
Resource: http://www.orphadata.org/

Genes (101):
GMCL1, FBXL3, DCP2, PPP4R3A, IPMK, VPS4B, OSBPL11, CMTM6, STYX, ATP11B, GABPA, WASHC4, PTBP3, USP38, ZBTB11, CHUK, MARCHF7, PPP4R2, YTHDF3, SCYL2, ZDHHC20, RAB33B, EXOC8, TMED5, LEMD3,
TUT7, WAPL, UHMK1, PGGT1B, RBM27, FAM91A1, TBK1, SPAST, CCDC126, PAPOLA, TENT2, SHOC2, RAB8B, RNF169, ZNRF2, ARL5B, TRAPPC8, CREB1, ZBTB33, USP15, SPOPL, UBE2D1, FOXN2, PKN2, APAF1,
BACH1, AFTPH, MORC3, PPP1R15B, VCPIP1, GTF2A1, PPP4R3B, SIRT1, NSUN3, BLTP3B, FAM76B, MIER1, RAP2C, SP3, RASA2, CAB39, RP2, NUP50, PTEN, ABHD13, MAP3K2, KRAS, ZNF267, TENT4B, STXBP3,
KLHL28, ZNF654, MOB1A, EDEM3, DDX3X, NAMPT, OSBPL8, RNF138, ITCH, DCUN1D1, ASB7, ACAP2, CEPT1, SPTY2D1, SMCHD1, MTMR6, LYSMD3, UBE2W, NUFIP2, PI4K2B, GNA13, ARFIP1, RICTOR, PLEKHF2, ZBTB6,
ZBTB34
